Curated Gene Ontology annotations of one organism
Evidence codes: IDA direct assay; IEP expression pattern; ISS sequence or structural similarity

extracellular region (cellular component, GO:0005576)
- P84834 (Tryptophyllin-2): located in, IDA PMID:15922344
- P0CJ25 (Ascaphin-1): located in, IDA PMID:15207717
- P0CJ28 (Ascaphin-4): located in, ISS
- P84822 (Tryptophyllin-4): located in, IDA PMID:15922344
- P84823 (Bradykinin-like peptide AV-12): located in, IDA PMID:15922344
- P84830 (Skin secreted peptide 5): located in, IDA PMID:15922344
- P84831 (Tryptophyllin-1): located in, IDA PMID:15922344
- P84829 (Skin secreted peptide 4): located in, IDA PMID:15922344
- P84826 (Skin secreted peptide 1): located in, IDA PMID:15922344
- P0CJ27 (Ascaphin-3): located in, IDA PMID:15207717
- P84825 (Bradykinin): located in, IDA PMID:15922344
- P84828 (Skin secreted peptide 3): located in, IDA PMID:15922344
- P84824 (Bradykinin-like peptide RD-11): located in, IDA PMID:15922344
- P84827 (Skin secreted peptide 2): located in, IDA PMID:15922344
- P0CJ26 (Ascaphin-2): located in, ISS
- P0CJ29 (Ascaphin-5): located in, IDA PMID:15207717
- P84833 (Tryptophyllin-3): located in, IDA PMID:15922344
- P0CJ30 (Ascaphin-6): located in, ISS
- P84832 (Bradykinin-like peptide AR-10): located in, IDA PMID:15922344
- P0CJ31 (Ascaphin-7): located in, IDA PMID:15207717
- P0CJ32 (Ascaphin-8): located in, IDA PMID:15207717

blood vessel diameter maintenance (biological process, GO:0097746)
- P84823: involved in, IDA PMID:15922344
- P84825: involved in, IDA PMID:15922344
- P84824: involved in, IDA PMID:15922344
- P84832: involved in, IDA PMID:15922344

defense response (biological process, GO:0006952)
- P84834: involved in, IEP PMID:15922344
- P84822: involved in, IEP PMID:15922344
- P84823: involved in, IDA PMID:15922344
- P84831: involved in, IEP PMID:15922344
- P84825: involved in, IDA PMID:15922344
- P84824: involved in, IDA PMID:15922344
- P84833: involved in, IEP PMID:15922344
- P84832: involved in, IDA PMID:15922344

defense response to Gram-negative bacterium (biological process, GO:0050829)
- P0CJ25: involved in, IDA PMID:15207717
- P0CJ28: involved in, ISS
- P0CJ27: involved in, IDA PMID:15207717
- P0CJ26: involved in, ISS
- P0CJ29: involved in, IDA PMID:15207717
- P0CJ30: involved in, ISS
- P0CJ31: involved in, IDA PMID:15207717
- P0CJ32: involved in, IDA PMID:15207717

defense response to Gram-positive bacterium (biological process, GO:0050830)
- P0CJ31: involved in, IDA PMID:15207717
- P0CJ32: involved in, IDA PMID:15207717

hemolysis in another organism (biological process, GO:0044179)
- P0CJ32: involved in, IDA PMID:15207717

Organism: Ascaphus truei
